Organism: Homo sapiens
Source: DisGeNET, all sources
Class: Disease or Syndrome

Score 0.3 or more (1):
ADA2

Score below 0.1, mostly text-mined (62):
- TP53 (tumor protein p53)
- ACTB (actin beta)
- KRAS (KRas proto-oncogene, GTPase)
- CIP2A (cellular inhibitor of PP2A)
- ADA (adenosine deaminase)
- ADAM10 (ADAM metallopeptidase domain 10)
- BCL6 (BCL6 transcription repressor)
- BLK (BLK proto-oncogene, Src family tyrosine kinase)
- BRCA1 (BRCA1 DNA repair associated)
- ENTPD5 (ectonucleoside triphosphate diphosphohydrolase 5)
- CD40 (CD40 molecule)
- CDC20 (cell division cycle 20)
- COL11A1 (collagen type XI alpha 1 chain)
- CTNNB1 (catenin beta 1)
- ELF3 (E74 like ETS transcription factor 3)
- ESRRA (estrogen related receptor alpha)
- FCGR2A (Fc gamma receptor IIa)
- PRMT2 (protein arginine methyltransferase 2)
- HSPD1 (heat shock protein family D (Hsp60) member 1)
- IL1B (interleukin 1 beta)
- IL12B (interleukin 12B)
- JAK1 (Janus kinase 1)
- LAMP2 (lysosome associated membrane protein 2)
- LEP (leptin)
- LEPR (leptin receptor)
- MCAM (melanoma cell adhesion molecule)
- MET (MET proto-oncogene, receptor tyrosine kinase)
- MMP8 (matrix metallopeptidase 8)
- MYC (MYC proto-oncogene, bHLH transcription factor)
- NOTCH1 (notch receptor 1)
- SERPINA1 (serpin family A member 1)
- PTEN (phosphatase and tensin homolog)
- RAD52 (RAD52 DNA repair protein)
- TERT (telomerase reverse transcriptase)
- TRE-TTC3-1 (tRNA-Glu (anticodon TTC) 3-1)
- VEGFA (vascular endothelial growth factor A)
- INPP4B (inositol polyphosphate-4-phosphatase type II B)
- WASF1 (WASP family member 1)
- PTTG1 (PTTG1 regulator of sister chromatid separation, securin)
- ADGRG1 (adhesion G protein-coupled receptor G1)
- DLEU1 (deleted in lymphocytic leukemia 1)
- PRPF8 (pre-mRNA processing factor 8)
- HHLA2 (HHLA2 member of B7 family)
- TREH (trehalase)
- SF3B1 (splicing factor 3b subunit 1)
- CD274 (CD274 molecule)
- HSPA14 (heat shock protein family A (Hsp70) member 14)
- CLDN18 (claudin 18)
- CHMP3 (charged multivesicular body protein 3)
- CRTAC1 (cartilage acidic protein 1)
- FBXW7 (F-box and WD repeat domain containing 7)
- SEMA6A (semaphorin 6A)
- ERAP2 (endoplasmic reticulum aminopeptidase 2)
- SLFN11 (schlafen family member 11)
- PCAT4 (prostate cancer associated transcript 4)
- DSG4 (desmoglein 4)
- POTED (POTE ankyrin domain family member D)
- MACC1 (MET transcriptional regulator MACC1)
- MIR30A (microRNA 30a)
- LOC100288966 (POTE ankyrin domain family member D-like)
- BLACAT1 (BLACAT1 overlapping LEMD1 locus)
- LOC107985770

Disease: POLYARTERITIS NODOSA, CHILDHOOD-ONSET
UMLS: C3887654
